GO term: adenylate cyclase binding
Species: Canis lupus familiaris
Database: Gene Ontology annotations
Description: Binding to an adenylate cyclase.
Identifier: GO:0008179
Synonyms: adenylyl cyclase binding
Parent terms: is a enzyme binding
Aspect: molecular function
Evidence codes: IBA biological aspect of ancestor; IEA electronic annotation

Genes annotated directly (4):
- A0A8I3MSR4: enables, IBA; IEA
- AKAP5 (A-kinase anchoring protein 5): enables, IEA; IBA
- CAP1 (cyclase associated actin cytoskeleton regulatory protein 1): enables, IBA; IEA
- CAP2 (cyclase associated actin cytoskeleton regulatory protein 2): enables, IBA; IEA

Genes annotated directly: enables, IEA (5):
A0A8I3N396, A0A8I3NWF1, ADCY5, ADRB2, AKAP12
